KDM5A (lysine demethylase 5A)
Homo sapiens, RegNetwork

Targets (8):
- ESR1 (estrogen receptor 1)
- LMO2 (LIM domain only 2)
- NR3C1 (nuclear receptor subfamily 3 group C member 1)
- RARA (retinoic acid receptor alpha)
- RB1 (RB transcriptional corepressor 1)
- RBL1 (RB transcriptional corepressor like 1)
- TBP (TATA-box binding protein)
- VDR (vitamin D receptor)
